Organism: Xenopus tropicalis
Source: Xenbase phenotype annotations

Genes whose perturbation gives this phenotype (1):
- chst5 (carbohydrate (N-acetylglucosamine 6-O) sulfotransferase 5): morpholino injection PMID:36998246

Phenotype: trunk abnormally curved dorsally
Any abnormal trunk that is curved dorsally.
Identifier: XPO:0103600
Synonyms: curved dorsal trunk
